Compound: PARTHENOLIDE
Species: Homo sapiens
Database: DGIdb

Targets (6):
- IKBKB (inhibitor of nuclear factor kappa B kinase subunit beta): TTD
- NFKB1 (nuclear factor kappa B subunit 1): DTC
- NFKB2 (nuclear factor kappa B subunit 2): DTC
- RELA (RELA proto-oncogene, NF-kB subunit): DTC
- TAS2R14 (taste 2 receptor member 14): agonist; GuideToPharmacology
- TAS2R8 (taste 2 receptor member 8): agonist; GuideToPharmacology
